CORUM Protein Complexes
Organism: Homo sapiens
Source: Harmonizome
Proteins participating in complexes by manual literature curation

Actin-ribonucleoprotein complex (POLR2A, GTF2F1, HNRNPU): GTF2F1, HNRNPU, POLR2A
CPSF6-EWSR1-ITCH-NUDT21-POLR2A-UBAP2L complex: CPSF6, EWSR1, ITCH, NUDT21, POLR2A, UBAP2L
Epo-R-IP(3)R type II-TRPC2 complex: EPOR, ITPR2
SRC-PRKCD-CDCP1 complex: CDCP1, PRKCD, SRC
GALNS-lysosomal hydrolase 1.27 MDa complex: CTSA, GALNS, GLB1, NEU1
  A protein complex found in the lysosome that contains beta-galactosidase, cathepsin A, alpha-neuraminidase and N-acetylgalactosamine-6-sulfate sulfatase, and is involved in glycosaminoglycan catabolism. (Gene Ontology, GO_0070559)
LMO4-CREB complex: CREB1, LMO4
p21(ras)GAP-Fyn-Lyn-Yes complex, thrombin stimulated: FYN, LYN, RASA1, YES1
  A protein complex that consists of a GTPase activator protein (GAP) for Ras and three Src family protein tyrosine kinases, Fyn, Lyn and Yes. The complex is involved in signaling upon platelet activation. (Gene Ontology, GO_0034996)
Grb2-Lab-Blnk complex, BCR stimulated: BLNK, GRB2, LAT2
RAB9-TIP47-MPRI complex: IGF2R, PLIN3, RAB9A
BRCA1-CTIP-ZBRK1 repressor complex: BRCA1, RBBP8, ZNF350
CCNB1-CDC2 complex: CCNB1, CDK1
SERPINA3-CTSG complex: CTSG, SERPINA3
CRM1-Survivin-AuroraB mitotic complex: AURKB, BIRC5, XPO1
TIM50a-coilin complex: COIL, TIMM50
CDC37-HSP90AA1-HSP90AB1-MAP3K11 complex: CDC37, HSP90AA1, HSP90AB1, MAP3K11
Isocitrate dehydrogenase, cytoplasmic: IDH1
CDK2-CCNE1 complex: CCNE1, CDK2
p27-cyclinE-CDK2 complex: CCNE1, CDK2, CDKN1B
ACT-CREB complex: CREB1, FHL5
MCM8-ORC2-CDC6 complex: CDC6, MCM8, ORC2
CDK8-CyclinC-Mediator complex: CCNC, CDK8
CDC7-DBF7 complex: CDC7, DBF4
MAD2-CDC20 complex: CDC20, MAD2L1
TRPV5-S100A10-annexin 2 complex: ANXA2, S100A10, TRPV5
Septin complex: SEPTIN11, SEPTIN2, SEPTIN7, SEPTIN8, SEPTIN9
  A protein complex containing septins. Typically, these complexes contain multiple septins and are oligomeric. (Gene Ontology, GO_0031105)
Channel complex TRPM6-TRPM7: TRPM6, TRPM7
IkappaB kinase complex (IKBKB, CHUK, IKBKAP, NFKBIA, RELA, MAP3K14): CHUK, ELP1, IKBKB, MAP3K14, NFKBIA, RELA
Axin-p53-HIPK2 complex: AXIN1, HIPK2, TP53
hMediator complex (MED23, CDK8, CCNC, MED7): CCNC, CDK8, MED23, MED7
ATR-HDAC2-CHD4 complex: ATR, CHD4, HDAC2
